CHTF18
Homo sapiens, miEAA, miRTarBase mature

microRNAs (3):
- hsa-miR-484
- hsa-miR-378a-5p
- hsa-miR-193b-3p
